AP5S1 (Homo sapiens): relations recorded in curated interaction databases

AP5S1 interacts with ACBD6 (BioGRID) [PMID 33961781]; AP5B1 (IntAct/DIP/BioGRID) [PMID 22022230, 33961781]; AP5M1 (IntAct/DIP/BioGRID) [PMID 22022230, 33961781]; AP5Z1 (BioGRID) [PMID 33961781]; COPS3 (BioGRID) [PMID 33961781]; COPS4 (BioGRID) [PMID 33961781]; COPS6 (BioGRID) [PMID 33961781]; COPS7A (BioGRID) [PMID 33961781]; COPS7B (BioGRID) [PMID 33961781]; GPS1 (BioGRID) [PMID 33961781]; MORF4L1 (BioGRID) [PMID 33961781]; MRGBP (BioGRID) [PMID 33961781]; NHERF1 (BioGRID) [PMID 33961781]; PRAME (BioGRID) [PMID 33961781]; SPG11 (BioGRID) [PMID 33961781]; TNFSF8 (BioGRID) [PMID 33961781]; ZFYVE26 (BioGRID) [PMID 33961781].
AP5S1 is in a complex with AP5B1 (IntAct/CORUM) [PMID 10611976, 14681455, 22022230, 23167973, 23825025]; AP5M1 (IntAct/CORUM) [PMID 10611976, 14681455, 22022230, 23167973, 23825025]; AP5Z1 (IntAct/CORUM) [PMID 10611976, 14681455, 22022230, 23167973, 23825025]; SPG11 (CORUM) [PMID 23825025]; ZFYVE26 (CORUM) [PMID 23825025].